GOBP_POSITIVE_CHEMOTAXIS
Mus musculus, MSigDB 2026.2.Mm, GO biological process

positive chemotaxis

Exact source: GO:0050918

Members (75):
- Ager (advanced glycosylation end product-specific receptor)
- Akt2 (Akt serine/threonine kinase 2)
- Alkbh1 (alkB homolog 1, histone H2A dioxygenase)
- Angpt1 (angiopoietin 1)
- Angpt2 (angiopoietin 2)
- App (amyloid beta precursor protein)
- Artn (artemin)
- Bmp4 (bone morphogenetic protein 4)
- Casr (calcium-sensing receptor)
- Ccl2 (C-C motif chemokine ligand 2)
- Ccl21a (C-C motif chemokine ligand 21 (serine))
- Ccl3 (C-C motif chemokine ligand 3)
- Ccl5 (C-C motif chemokine ligand 5)
- Ccl6 (C-C motif chemokine ligand 6)
- Ccl9 (C-C motif chemokine ligand 9)
- Ccr4 (C-C motif chemokine receptor 4)
- Cdh13 (cadherin 13)
- Colec10 (collectin sub-family member 10)
- Coro1a (coronin, actin binding protein 1A)
- Creb3 (cAMP responsive element binding protein 3)
- Cx3cl1 (C-X3-C motif chemokine ligand 1)
- Cxcl10 (C-X-C motif chemokine ligand 10)
- Cxcl12 (C-X-C motif chemokine ligand 12)
- Cxcl17 (C-X-C motif chemokine ligand 17)
- Defb14 (defensin beta 14)
- Defb3 (defensin beta 3)
- Defb33 (defensin beta 33)
- Defb4 (defensin beta 4)
- Defb5 (defensin beta 5)
- Defb6 (defensin beta 6)
- Defb7 (defensin beta 7)
- Defb8 (defensin beta 8)
- F2rl1 (F2R like trypsin receptor 1)
- F3 (coagulation factor III, tissue factor)
- F7 (coagulation factor VII)
- Fgf10 (fibroblast growth factor 10)
- Fgf2 (fibroblast growth factor 2)
- Fgf7 (fibroblast growth factor 7)
- Fgf8 (fibroblast growth factor 8)
- Fpr2 (formyl peptide receptor 2)
- Hgf (hepatocyte growth factor)
- Hmgb1 (high mobility group box 1)
- Hmgb2 (high mobility group box 2)
- Il16 (interleukin 16)
- Itga2 (integrin alpha 2)
- Kdr (kinase insert domain protein receptor)
- Lgals3 (lectin, galactose binding, soluble 3)
- Lrp1 (low density lipoprotein receptor-related protein 1)
- Lrp2 (low density lipoprotein receptor-related protein 2)
- Met (met proto-oncogene, receptor tyrosine kinase)
- Mif (macrophage migration inhibitory factor (glycosylation-inhibiting factor))
- Nrp1 (neuropilin 1)
- Ntf3 (neurotrophin 3)
- Ntrk3 (neurotrophic tyrosine kinase, receptor, type 3)
- Pdgfb (platelet derived growth factor subunit B)
- Pgf (placental growth factor)
- Plxnb3 (plexin B3)
- Prkca (protein kinase C, alpha)
- Ptgr1 (prostaglandin reductase 1)
- Ptprj (protein tyrosine phosphatase receptor type J)
- S100a4 (S100 calcium binding protein A4)
- S100a7a (S100 calcium binding protein A7A)
- S1pr1 (sphingosine-1-phosphate receptor 1)
- Saa3 (serum amyloid A 3)
- Scg2 (secretogranin II)
- Scrib (scribbled planar cell polarity)
- Sema5a (sema domain, seven thrombospondin repeats (type 1 and type 1-like), transmembrane domain (TM) and short cytoplasmic domain, (semaphorin) 5A)
- Smad3 (SMAD family member 3)
- Tsc2 (TSC complex subunit 2)
- Vegfa (vascular endothelial growth factor A)
- Vegfb (vascular endothelial growth factor B)
- Vegfc (vascular endothelial growth factor C)
- Vegfd (vascular endothelial growth factor D)
- Wnt5a (WNT family member 5A)
- Wnt7b (WNT family member 7B)
